Set: O-glycan processing (GO:0016266)
Species: Drosophila melanogaster
Database: FlyEnrichr library GO Biological Process 2018
Set type: genes annotated to a Gene Ontology biological process

Genes (13):
O-fut1, CG34057, CG2975, C1GalTA, CG3119, tgy, CG2983, CG34451, O-fut2, CG18558, CG34452, CG8708, CG34056
